Organism: Homo sapiens
Source: ChEA3 tissue library, liver
Content: genes co-expressed with the factor in samples of this tissue

Co-expressed genes (300):
USF3 NHLRC2 ATXN7 ZDHHC15 ATXN3 RP11-455G16.1 ILF2P1 SLC10A5 CCDC125 RALGAPA2 HNRNPA1P54 ADAM32 PLET1 PSD3 TNRC6B NBEAL1 EXPH5 SORBS2 XRN1 KIAA0825 SHPRH CTD-2265D6.2 ACKR4 RALGAPA1 LCLAT1
AKAP6 ADAMTSL3 FAM228B ZNF652 ZNF471 CCDC30 RP11-737O24.3 POU5F2 KANSL1L PURA PHC3 INTS6 RP1-76C18.1 DDX3P1 YBX1P3 NCOA2 SETBP1 NPAP1 PKHD1 NFIB HNRNPA1P29 KCTD9P4 TSHR XKR4 RAD17P2
RLIMP1 INTU SOX5 RAB11FIP1P1 WFDC11 TIGD1 MAST4 REDIC1 AAK1 GDAP2 SPEF2 CLN5 CCDC122 SCAPER MAPK6P3 NAALADL2 ZNF26 PIAS2 BMP2KL PHF3 ZNF546 SCRG1 DIAPH2 FGF13 RP11-484L7.2
ZNF280D UNC80 RP11-526A4.1 FRK CAPS2 DNAH14 GABRB2 RP11-536C10.3 RC3H1 GANC ST13P20 DELEC1 PIK3C2G ABCA6 RP11-254B13.4 CCDC90B RP11-15J10.8 PPP1R12B AKAP9 AP3B2 ZNF493 DAAM1 PRSS48 LPP LRRTM2
GADL1 NOTCH2NLA RPS4XP14 MAGI2 RP11-8L18.2 PLEKHM3 NFIA ITPR2 BRD10 HMCN1 SPATA17 ZNF638 KIAA1328 CYP3A5 GOLGB1 FGD4 PDE3B RP11-301A5.2 FBXO15 RAD54L2 OMG PFN1P2 POLK MAB21L3 EFHC1
FAM47E MTO1 ZNF527 ZSCAN30 LRRC37A3 ZNF562 ACTR3C ZNF782 VWA8 A1CF RP11-553D4.2 OLA1P3 CCDC144A FILIP1 ZNF264 SPATA6L KATNAL2 NOPCHAP1 ANKRD20A19P CFAP69 INO80D L3MBTL4 ELK4 RP11-21M7.2 BAZ2B
GTF3AP2 ATP5MKP1 B4GALNT2 AC008565.1 PPARGC1A GPALPP1 RPL7L1P3 TBCK SPINK9 GPATCH2 CACNB2 GRAMD4P3 ZNF333 RP11-400G3.5 AADACL3 ALPK1 RNF180 TOR1AIP2 LHFPL5 EPHA3 AC023283.1 ERVW-1 ZNF407 ZNF33A AKAP13
TSPYL6 MAGI1 TRIM72 ITSN2 ABCC9 FOXP2 ZNF506 FRS2 NMNAT1P1 QRSL1P3 AC006994.1 HLA-DQA1 RSRC1 CYP46A1 MAP3K2 RP11-1113L8.6 ATP5MFP6 PPIAL4G RPS2P44 ANKAR AC010733.5 QRSL1P1 LRP6 FBXL17 CTD-2339M3.1
STK33 HSPE1P11 ZNF268 AL023806.1 ZFHX4 ZNF37A STK3 USP8 AKR1C5P MYCBP2 RP11-430H12.2 GCC2 NR5A2 NPM1P29 DST ZNF254 TMEM182 RORA LDLRAD4 ALG14 INSR CNTLN PGBD4 AC003080.4 PUS7L
RPL7L1P10 CFAP57 SYNE1 GALR1 LONP2 SF3A3P1 DCUN1D3 SCRN3 RP11-403E24.1 PDZD8 RP11-203I2.2 AC008072.1 HSPA8P19 ANKRD44 FYTTD1P1 SLX4IP RP11-74M13.4 GPR85 ZNF483 SETP10 GDPGP1 RP11-226E21.4 HMGB1P23 PPARA TPTE2P2
SAG TTC7B LMO3 PTGR2 WNT3 ZBTB8B MTHFD2P1 KLF12 TBC1D32 BCDIN3D RP11-677N16.1 STARD13 PIK3R1 RPS3P2 RP11-115P21.1 CLOCK EFR3B CACNA1D THAP6 MTRNR2L6 ERCC4 PTPN2P1 GPR155 NPM1P11 RP11-731D1.1
PCDHB1 DYNAP SERBP1P6 AP000857.2 ZNF292 RP11-311B14.1 CCDC144BP RPL35P6 ZBTB37 KLHL24 CACNA1A RP11-386I23.1 HOMER2 KYNU RP11-1023L17.1 RPGRIP1 RNF152 DOP1A RP5-1100E15.4 PARD6B CFAP221 ARHGEF12 RAPGEF5 FRY PPM1N

Transcription factor: ZBTB20 (zinc finger and BTB domain containing 20)
